Organism: Homo sapiens
Source: Harmonizome dataset GO Biological Process Annotations 2015
Set type: biological process

Genes (14):
AKT1, ARG2, CYP1B1, DDAH2, GCH1, GCHFR, NOS1, NOS2, NOS3, NQO1, P2RX4, RORA, SLC7A2, SPR

Gene list: nitric oxide biosynthetic process
The chemical reactions and pathways resulting in the formation of nitric oxide, nitrogen monoxide (NO), a colorless gas only slightly soluble in water. (Gene Ontology, GO_0006809)
Link: http://amigo.geneontology.org/amigo/term/GO:0006809
